# addiction

Organism: Rattus norvegicus
Source: Rat Genome Database, Mammalian Phenotype annotations

strong dependence on an addictive compound such as alcohol or narcotics that results in uncontrollable cravings for such compounds

Genes whose perturbation gives this phenotype (2):
- Bdnf (brain-derived neurotrophic factor): PMID:23583595
- Grm2 (glutamate metabotropic receptor 2): PMID:28700935

Identifier: MP:0002555
Parent terms: is a preference for addictive substance
